Organism: Homo sapiens
Source: HGNC gene groups

Members (4):
TENM2, TENM3, TENM1, TENM4

Gene group: Teneurin transmembrane protein family (TENM)
References: PMID:30618567.
Identifier: HGNC group 2150
